positive regulation of phospholipid biosynthetic process (GO:0071073)
Saccharomyces cerevisiae, YeastEnrichr library GO Biological Process 2018

Set type: genes annotated to a Gene Ontology biological process

Genes (9):
- ARF3 (Arf family GTPase ARF3)
- CSR1 (Csr1p)
- NEM1 (Nem1-Spo7 phosphatase catalytic subunit NEM1)
- PDR17 (phosphatidylinositol transporter)
- PHO85 (cyclin-dependent serine/threonine-protein kinase PHO85)
- SPO7 (Nem1-Spo7 phosphatase regulatory subunit SPO7)
- UPS1 (Ups1p)
- VAC7 (Vac7p)
- YEL1 (Arf family guanine nucleotide exchange factor YEL1)
